# inter-Golgi cisterna vesicle-mediated transport

Organism: Arabidopsis thaliana
Source: Gene Ontology annotations
Aspect: biological process
Evidence codes: IBA biological aspect of ancestor; TAS traceable author statement

The directed movement of substances from one Golgi cisterna to another, mediated by small transport vesicles.

Genes annotated directly (3):
- ARA4 (P-loop containing nucleoside triphosphate hydrolases superfamily protein): acts upstream of or within, TAS PMID:8676856
- GOS11 (golgi snare 11): involved in, IBA
- GOS12 (golgi snare 12): involved in, IBA

Identifier: GO:0048219
Synonyms: inter-Golgi cisterna transport
Parent terms: is a intra-Golgi vesicle-mediated transport
